Phenotype: Temporomandibular joint crepitus
Species: Homo sapiens
Database: Human Phenotype Ontology gene annotations
Description: Noises from the temporomandibular joint during mandibular movement (e.g., chewing). Temporomandibular joint crepitus is often described as a clicking, popping, grating sound.
Identifier: HP:0012479
Synonyms: Jaw joint crepitus
Parent terms: is a Abnormality of the temporomandibular joint

Genes with this phenotype in their diseases (1):
- VPS13A (vacuolar protein sorting 13 homolog A): Choreoacanthocytosis (ORPHA:2388, occasional)
